Organism: Homo sapiens
Source: Harmonizome
SNP-phenotype associations curated by ClinVar users from various sources

DDHD2 (Spastic paraplegia 54, autosomal recessive)
AIRE (Autoimmune polyglandular syndrome type 1, autosomal dominant)
TFAP2B (Char syndrome)
DYNC1H1 (Spinal muscular atrophy, lower extremity predominant 1, autosomal dominant)
GNAO1 (Early infantile epileptic encephalopathy 17)
WDR45 (Neurodegeneration with brain iron accumulation 5)
AFP (Alpha-fetoprotein deficiency)
MTM1 (Severe X-linked myotubular myopathy)
FBN1 (Geleophysic dysplasia 2)
ORC1 (Meier-Gorlin syndrome; An autosomal recessive disorder characterized by severe intrauterine and postnatal growth retardation, microcephaly, bilateral microtia and hypoplastic patellae. (Human Disease Ontology, DOID_0060306))
TRMU (Liver failure acute infantile)
ABAT (Gamma-aminobutyric acid transaminase deficiency; A gamma-amino butyric acid metabolism disorder that is characterized by a defect in the gene coding for gamma-aminobutyrate transaminase, which is responsible for catabolism of gamma-aminobutyric acid (GABA), an important, mostly inhibitory neurotransmitter in the central nervous system, into succinic semialdehyde. (Human Disease Ontology, DOID_0060174))
TACSTD2 (Lattice corneal dystrophy Type III)
RAC2 (Neutrophil immunodeficiency syndrome; Neutrophil immunodeficiency syndrome is a primary immunodeficiency characterized by neutrophilia with severe neutrophil dysfunction, leukocytosis, a predisposition to bacterial infections and poor wound healing, including an absence of pus in infected areas. (Orphanet Rare Disease Ontology, Orphanet_183707))
MTMR2 (Charcot-Marie-Tooth disease, type 4B1; Charcot-Marie-Tooth disease, type 4B1 (CMT4B1) is a severe early-onset demyelinating CMT peripheral sensorimotor polyneuropathy. (Orphanet Rare Disease Ontology, Orphanet_99955))
AKT3 (Megalencephaly-polymicrogyria-polydactyly-hydrocephalus syndrome 2)
SCN4B (Long QT syndrome 10)
PAX6 (Optic nerve aplasia, bilateral)
RARS2 (Pontocerebellar hypoplasia type 6; NT MGI. (Human Disease Ontology, DOID_0060275))
AIFM1 (Combined oxidative phosphorylation deficiency 6)
HPS6 (Hermansky-Pudlak syndrome 6)
SDCCAG8 (Bardet-Biedl syndrome 16)
LARS1 (Infantile liver failure syndrome 1)
SPTAN1 (Early infantile epileptic encephalopathy 5)
CLDN19 (Hypomagnesemia 5, renal, with ocular involvement)
FHL1 (X-linked myopathy with postural muscle atrophy)
CSTB (Unverricht-Lundborg syndrome; OMIM mapping confirmed by DO. [LS]. (Human Disease Ontology, DOID_3535))
IFT122 (Cranioectodermal dysplasia 1)
AP4B1 (Cerebral palsy, spastic quadriplegic, 5)
NEFL (Charcot-Marie-Tooth disease, type IF)

Collection: ClinVar Gene-Phenotype Associations
